GO term: sensory perception of light stimulus
Species: Drosophila melanogaster
Database: Gene Ontology annotations
Description: The series of events required for an organism to receive a sensory light stimulus, convert it to a molecular signal, and recognize and characterize the signal. This is a neurological process.
Identifier: GO:0050953
Parent terms: is a sensory perception
Child terms with annotated genes: visual perception (21); detection of light stimulus involved in sensory perception (10)
Aspect: biological process
Evidence codes: IEA electronic annotation

Genes annotated directly (1):
- PrBP (Prenyl-binding protein): involved in, IEA

Further genes annotated to more specific terms (24):
- boss (bride of sevenless)
- inaC (inactivation no afterpotential C)
- nonA (no on or off transient A)
- Crys (Crystallin)
- Fkbp59 (FK506-binding protein 59kD)
- Rh4 (Rhodopsin 4)
- Rh3 (Rhodopsin 3)
- Rh2 (Rhodopsin 2)
- Rh5 (Rhodopsin 5)
- t (tan)
- Fic (Fic domain-containing protein)
- cac (cacophony)
- CarT (Carcinine transporter)
- lovit (loss of visual transmission)
- Trpgamma (Transient receptor potential cation channel gamma)
- sif (still life)
- Rh7 (Rhodopsin 7)
- trp (transient receptor potential)
- ninaE (neither inactivation nor afterpotential E)
- ninaG (ninaG)
- cry (cryptochrome)
- Rh6 (Rhodopsin 6)
- inaD (inactivation no afterpotential D)
- trpl (transient receptor potential-like)
